Organism: Homo sapiens
Source: Harmonizome dataset GO Biological Process Annotations 2025
Set type: biological process
Association: gene-biological process associations from curated gene annotations
Measurement: association by literature curation

Genes (112):
ACTL6A ACTL6B ACVR1 ADAM17 ADAMTS1 AIF1 AKT1 AMBRA1 ANKRD17 APPL1 APPL2 ARID1A ARID1B ARID2 BCL7A BCL7B BCL7C BRD7 CCL2 CCND1 CCND2 CCND3 CCNE1 CCNE2 CCNH
CDC73 CDK2AP2 CDK7 CDKN1B CDKN2A CDKN2B CDKN2C CDKN2D CDPF1 CFH CPAP CPSF3 CRLF3 DACT1 DCUN1D3 DDX3X DLG1 DPF1 DPF2 DPF3 E2F1 E2F7 EGFR EIF4G1 FAM107A
FGF10 GFI1B GPNMB ID2 INHBA INO80 JADE1 KANK2 KIF14 KLF11 KLF4 KMT2E LSM10 LSM11 MBLAC1 MNAT1 MYO16 PBRM1 PHF10 PKD1 PLCB1 PLK5 POTEF PPP2CA PRKD2
PRMT2 PROC PSME1 PSME2 PSME3 PTEN PTPN6 RB1 RBL1 RBL2 RDX RGCC RPTOR RRM1 RRM2 SASS6 SLFN11 SMARCA2 SMARCA4 SMARCB1 SMARCC1 SMARCC2 SMARCD1 SMARCD2 SMARCD3
SMARCE1 STIL STOX1 TCF7L1 TFDP1 TFDP3 TM4SF5 TMEM14B UBE2E2 WEE1 ZC3H12D ZNF655

Gene list: regulation of G1/S transition of mitotic cell cycle
Any cell cycle regulatory process that controls the commitment of a cell from G1 to S phase of the mitotic cell cycle. (Gene Ontology, GO_2000045)
Link: http://amigo.geneontology.org/amigo/term/GO:2000045
